Ovarian hyperstimulation syndrome
Homo sapiens, Enrichr library Jensen DISEASES

Set type: genes associated with a disease
Resource: http://diseases.jensenlab.org/

Genes (15):
ALB, AMH, BMP15, CDH5, CLDN5, CNR2, DACT2, FSHR, GNRH1, HCG4, KDR, LHCGR, PNP, RHCG, VEGFA
